# TR

Organism: Caenorhabditis elegans
Source: Alliance of Genome Resources curated wild-type expression

Tail seam hypodermal cell, postembryonic blast cell, functions as phasmid socket in L1

Genes expressed here (16):
- cdh-3 (Cadherin-3): (Nematoda Life Stage, in situ reporter) PMID:9012534
- ceh-16 (Homeobox protein engrailed-like ceh-16): (Nematoda Life Stage, in situ reporter) PMID:15659483
- ceh-20 (Homeobox protein ceh-20): (Nematoda Life Stage, in situ reporter) PMID:16824957
- cye-1 (G1/S-specific cyclin-E): (Nematoda Life Stage, immunohistochemistry) PMID:12606285
- dpy-22 (Mediator of RNA polymerase II transcription subunit 12): (Nematoda Life Stage, in situ reporter) PMID:15790964
- egl-18 (Putative transcription factor egl-18): (Nematoda Life Stage, in situ reporter) PMID:23633508
- let-19 (Mediator of RNA polymerase II transcription subunit 13): (Nematoda Life Stage, in situ reporter) PMID:15790964
- lin-14 (Protein lin-14): (Nematoda Life Stage, immunohistochemistry) PMID:1916265; (Nematoda Life Stage, immunohistochemistry) PMID:2922060
- lin-17 (Frizzled-4): (Nematoda Life Stage, in situ reporter) PMID:16631156
- nhr-168 (Nuclear Hormone Receptor family): (Nematoda Life Stage, in situ reporter) PMID:11997343
- pak-1 (Serine/threonine-protein kinase pak-1): (Nematoda Life Stage, in situ reporter) PMID:9535804
- peb-1 (FLYWCH-type zinc finger-containing protein peb-1): (Nematoda Life Stage, immunohistochemistry) PMID:15581870
- pop-1 (Protein pop-1): (Nematoda Life Stage, immunohistochemistry) PMID:11171341
- psa-3 (Transcriptional coregulator psa-3): (Nematoda Life Stage, in situ reporter) PMID:16824957
- tcl-2 (T-cell defective protein 2): (Nematoda Life Stage, in situ reporter) PMID:12679102
- tlp-1 (Zinc finger protein tlp-1): (Nematoda Life Stage, in situ reporter) PMID:11880358

Identifier: WBbt:0004944
Parent terms: is a seam cell; is a tail precursor cell
